T07F8.4 (ELM2 domain-containing protein)
Caenorhabditis elegans, GTRD 18.06

Method: at least one ChIP-seq meta-cluster of the factor in the promoter, -1000 to +100 bp from the transcription start site

Bound genes (248):
21ur-10279, 21ur-10649, 21ur-11355, 21ur-13429, 21ur-13616, 21ur-13979, 21ur-15409, 21ur-2298, 21ur-3160, 21ur-5218, 21ur-5470, 21ur-5535, 21ur-9016, ajm-1, aka-1, atad-3, B0244.t2, B0334.12, B0523.6, C04A11.t1, C04G6.12, C05D2.15, C05D2.16, C05D2.17, C10C6.8,
C11G10.3, C11G10.t1, C14F11.14, C24H11.13, C24H11.2, C24H11.t1, C25F6.1, C25F6.t3, C26C6.12, C27H5.9, C27H6.5, C28G1.2, C28G1.8, C28G1.9, C28G1.t1, C30E1.9, C33G3.12, C33G3.t2, C40C9.6, C40C9.8, C40C9.t1, C51F7.3, C51F7.4, C53B7.8, C53C7.t1,
C53C7.t2, cnk-1, cutl-23, cyc-2.1, cyp-43A1, ddp-1, dhs-8, dnj-28, dnj-9, E03E2.2, E03E2.t3, ears-2, eel-1, eelo-2, egg-5, egrh-2, emb-1, epg-9, F02H6.72, F02H6.t1, F10C1.16, F10C1.t1, F10E9.4, F10E9.5, F10E9.7,
F12D9.t2, F30H5.4, F32B4.t1, F32E10.10, F35H8.10, F35H8.t1, F38E11.14, F44A2.10, F44A2.t1, F44E5.4, F44E5.5, F46G11.11, F46G11.19, F46G11.t1, F46G11.t2, F47E1.13, F47E1.t1, F47G4.9, F55A11.10, F55A11.11, F55A11.13, F56F4.10, F56F4.t1, F56F4.t2, fbxb-58,
ftn-1, gst-27, H09I01.2, H09I01.4, H41C03.3, hmg-6, ins-39, K01A12.9, K01A12.t2, K01A12.t4, K01A12.t5, K01G5.10, K02B12.11, K02B12.t1, K02C4.2, K02C4.8, K05F1.6, K07D4.2, K08E7.11, K08E7.12, K08E7.t1, K09A11.t1, K10D2.5, K10H10.11, K10H10.14,
K11H12.12, K11H12.13, K11H12.8, K12H4.5, kin-14, kin-35, kvs-3, larp-1, lep-2, linc-44, M02F4.12, M02F4.t1, M02F4.t2, M04F3.2, M163.11, M163.20, M163.t2, mog-4, mtcu-2, nrde-2, nspc-17, pbrm-1, pck-2, plrg-1, prp-19,
R04D3.t2, R04D3.t3, R11.t1, R11.t2, R11.t3, R12E2.18, rfgp-1, rpl-15, rpl-18A, rpl-3, rpr-1, sec-15, sec-61.B, sls-2.1, sls-2.4, sms-3, spc-1, spcs-3, spe-48, spgt-1, sre-23, srh-269, sup-24, sup-5, supr-1,
T02E1.9, T03E6.13, T03E6.t1, T03F7.14, T03F7.8, T04A8.17, T04C12.14, T04C12.15, T06C12.16, T13C5.6, T18D3.t1, T21B4.18, T21B4.19, T21B4.t1, T25B6.10, T25B6.t2, T27A3.12, T27A3.9, T28C12.t1, T28F2.1, T28F2.t1, tasp-1, tomm-20, trap-3, ttc-7,
twk-5, ubc-6, uncp-18, W01C9.6, W02G9.7, W02G9.9, W02G9.t1, W02G9.t2, W03C9.9, W03G11.t1, W05B2.8, W08G11.6, wip-1, wrt-3, Y17G9B.5, Y23H5B.10, Y23H5B.7, Y37B11A.5, Y38F2AR.14, Y38F2AR.16, Y39A1A.29, Y39A1A.t1, Y39G10AR.24, Y39G10AR.26, Y43D4A.5,
Y43D4A.t1, Y43D4A.t2, Y46E12A.11, Y53F4B.48, Y53F4B.58, Y59E1B.5, Y59E1B.t2, Y62F5A.12, Y73F8A.1165, Y75B12B.11, Y75B12B.12, Y75B12B.3, Y82E9BR.t1, Y94H6A.t1, ZC455.14, ZC455.t1, ZK1127.6, ZK265.10, ZK484.10, ZK484.9, ZK643.9, ZK994.7, ZK994.t2
